cyclic nucleotide binding
Danio rerio, Gene Ontology annotations

Binding to a cyclic nucleotide, a nucleotide in which the phosphate group is in diester linkage to two positions on the sugar residue.

Identifier: GO:0030551
Parent terms: is a nucleotide binding
Child terms with annotated genes: cAMP binding (7); cGMP binding (6); cyclic-di-GMP binding (1); cyclic GMP-AMP binding (1)
Aspect: molecular function
Evidence codes: IDA direct assay

Shown not to apply (1):
- kcnh3 (potassium voltage-gated channel subfamily H member 3): enables, IDA PMID:24632450

Further genes annotated to more specific terms (14):
- cnga1a (cyclic nucleotide gated channel subunit alpha 1a)
- cnga3a (cyclic nucleotide gated channel subunit alpha 3a)
- cnga3b
- cnga4 (cyclic nucleotide gated channel subunit alpha 4)
- cngb3.2 (cyclic nucleotide gated channel subunit beta 3, tandem duplicate 2)
- nme3 (NME/NM23 nucleoside diphosphate kinase 3)
- pde6ha (phosphodiesterase 6H, cGMP-specific, cone, gamma, paralog a)
- popdc1 (popeye domain cAMP effector 1)
- popdc2 (popeye domain cAMP effector 2)
- prkar1aa (protein kinase, cAMP-dependent, regulatory, type I, alpha (tissue specific extinguisher 1) a)
- prkar2aa (protein kinase, cAMP-dependent, regulatory, type II, alpha A)
- prkar2b (protein kinase, cAMP-dependent, regulatory, type II, beta)
- si:dkey-100n23.5 (si:dkey-100n23.5)
- sting1 (stimulator of interferon response cGAMP interactor 1)
